# Chromosome Breakage Disorders

Organism: Homo sapiens
Source: PanelApp Australia gene panels (green: diagnostic grade; amber: borderline; red: low evidence)

This panel was created and is maintained by VCGS. Chromosomal instability syndromes are a group of inherited disorders associated with chromosomal instability and breakage either spontaneously or in response to DNA damaging agents. They include ataxia telangiectasia, Bloom syndrome, Fanconi anaemia, Nijmegen breakage syndrome, immunodeficiency/centromeric instability/facial anomalies syndrome, Cockayne syndrome, trichothiodystrophy, xeroderma pigmentosum, DNA ligase I deficiency, and DNA recombinase repair defects. Typical features include impairment of growth, immunodeficiency, predisposition to infectious disease, and the risk of developing certain types of malignancies.

Genes on the panel (62):
- CDCA7 (cell division cycle associated 7): green, (biallelic; Immunodeficiency-centromeric instability-facial anomalies syndrome 3, MIM#	616910; MONDO:0014828) PMID:26216346
- FANCM (FA complementation group M): green, (biallelic; FANCM Fanconi-like genomic instability disorder MONDO:0100578) PMID:28837162 PMID:28837157
- ERCC5 (ERCC excision repair 5, endonuclease): green, (biallelic; Cerebrooculofacioskeletal syndrome 3, MIM# 616570; MONDO:0014696) PMID:7951246 PMID:9096355
- GTF2H5 (general transcription factor IIH subunit 5): green, (biallelic; Trichothiodystrophy 3, photosensitive, MIM# 616395; MONDO:0014619) PMID:15220921 PMID:30359777
- RECQL4 (RecQ like helicase 4): green, (biallelic; Rothmund-Thomson syndrome, type 2, MIM# 268400; RAPADILINO syndrome, MIM# 266280) PMID:10319867 PMID:12952869
- AARS1 (alanyl-tRNA synthetase 1): amber, (biallelic; Trichothiodystrophy, MONDO:0018053; Trichothiodystrophy 8, nonphotosensitive	619691) PMID:33909043
- RNF113A (ring finger protein 113A): green, (x-linked; Trichothiodystrophy 5, nonphotosensitive; OMIM #300953) PMID:25612912 PMID:31793730
- MPLKIP (M-phase specific PLK1 interacting protein): green, (biallelic; Trichothiodystrophy 4, nonphotosensitive, MIM# 234050; MONDO:0021013) PMID:15645389 PMID:16977596
- ERCC8 (ERCC excision repair 8, CSA ubiquitin ligase complex subunit): green, (biallelic; Cockayne syndrome, type A, MIM# 216400; MONDO:0019569) PMID:7664335 PMID:19894250
- UBE2T (ubiquitin conjugating enzyme E2 T): green, (biallelic; Fanconi anemia, complementation group T, MIM# 616435) PMID:26046368
- RAD50 (RAD50 double strand break repair protein): green, (biallelic; Nijmegen breakage syndrome-like disorder, MIM# 613078; MONDO:0013118) PMID:19409520 PMID:32212377
- SMC5 (structural maintenance of chromosomes 5): green, (biallelic; Atelis syndrome 2, MIM# 620185) PMID:36333305
- MARS1 (methionyl-tRNA synthetase 1): amber, (biallelic; Trichothiodystrophy, MONDO:0018053; Trichothiodystrophy 8, nonphotosensitive, MIM#	619691Trichothiodystrophy 9, nonphotosensitive, MIM#	619692) PMID:40820264 PMID:33909043
- SLX4 (SLX4 structure-specific endonuclease subunit): green, (biallelic; Fanconi anemia, complementation group P, MIM# 613951; MONDO:0013499) PMID:21240275 PMID:21240277
- FANCD2 (FA complementation group D2): green, (biallelic; Fanconi anaemia, complementation group D2, MIM# 227646; MONDO:0009214) PMID:17436244
- BRCA1 (BRCA1 DNA repair associated): green, (biallelic; Fanconi anemia, complementation group S, MIM#	617883) PMID:23269703 PMID:29133208
- DDB2 (damage specific DNA binding protein 2): green, (biallelic; Xeroderma pigmentosum, group E, DDB-negative subtype, MIM# 278740) PMID:33544716 PMID:32457468
- DDX11 (DEAD/H-box helicase 11): green, (biallelic; Warsaw breakage syndrome, MONDO:0013252)
- FANCB (FA complementation group B): green, (x-linked; Fanconi anaemia, complementation group B, MIM# 300514; MONDO:0010351) PMID:15502827
- FANCG (FA complementation group G): green, (biallelic; Fanconi anaemia, complementation group G, MIM# 614082; MONDO:0013565) PMID:9806548 PMID:12552564
- HELLS (helicase, lymphoid specific): green, (biallelic; Immunodeficiency-centromeric instability-facial anomalies syndrome 4, MIM#	616911; MONDO:0014829) PMID:26216346
- RFWD3 (ring finger and WD repeat domain 3): amber, (biallelic; Fanconi anemia, complementation group W, MIM#	617784) PMID:28691929 PMID:38058754
- ZBTB24 (zinc finger and BTB domain containing 24): green, (biallelic; Immunodeficiency-centromeric instability-facial anomalies syndrome 2, MIM#	614069; MONDO:0013553) PMID:21596365 PMID:21906047
- MRE11 (MRE11 double strand break repair nuclease): green, (biallelic; Ataxia-telangiectasia-like disorder 1, MIM# 604391; MONDO:0024557) PMID:10612394 PMID:11371508
- ERCC3 (ERCC excision repair 3, TFIIH core complex helicase subunit): green, (biallelic; Trichothiodystrophy 2, photosensitive, MIM# 616390; Xeroderma pigmentosum, group B 61, MIM#0651) PMID:2167179 PMID:10447254
- FANCI (FA complementation group I): green, (biallelic; Fanconi anemia, complementation group I, MIM# 609053; MONDO:0012186) PMID:17452773
- ERCC6 (ERCC excision repair 6, chromatin remodeling factor): green, (biallelic; Cerebrooculofacioskeletal syndrome 1, MIM# 214150; MONDO:0008955) PMID:19894250
- XPC (XPC complex subunit, DNA damage recognition and repair factor): green, (biallelic; Xeroderma pigmentosum, group C, MIM# 278720; MONDO:0010211) PMID:10447254
- FANCC (FA complementation group C): green, (biallelic; Fanconi anemia, complementation group C, MIM# 227645; MONDO:0009213) PMID:31044565 PMID:30792206
- MAD2L2 (mitotic arrest deficient 2 like 2): red, (biallelic; Fanconi anemia, complementation group V, MIM#	617243) PMID:27500492
- SLF2 (SMC5/6 complex localization factor 2): green, (biallelic; Atelis syndrome 1, MIM# 620184) PMID:36333305
- PALB2 (partner and localizer of BRCA2): green, (biallelic; Fanconi anaemia, complementation group N, MIM# 610832)
- GTF2E2 (general transcription factor IIE subunit 2): green, (biallelic; Trichothiodystrophy 6, nonphotosensitive, MIM# 616943; MONDO:0014841) PMID:26996949 PMID:37793898
- TOP3A (DNA topoisomerase III alpha): green, (biallelic; Microcephaly, growth restriction, and increased sister chromatid exchange 2, MIM# 61809) PMID:30057030 PMID:33631320
- FANCA (FA complementation group A): green, (biallelic; Fanconi anaemia, complementation group A, MIM# 227650; MONDO:0009215) PMID:10094191
- NSMCE3 (NSE3 component of SMC5/6 complex): green, (biallelic; Lung disease, immunodeficiency, and chromosome breakage syndrome, MIM#617241) PMID:27427983 PMID:40728043
- FANCE (FA complementation group E): green, (biallelic; Fanconi anaemia, complementation group E, MIM# 600901; MONDO:0010953) PMID:11001585 PMID:31586946
- BRCA2 (BRCA2 DNA repair associated): green, (biallelic; Fanconi anemia, complementation group D1, MIM# 605724)
- FANCL (FA complementation group L): green, (biallelic; Fanconi anemia, complementation group L, MIM# 614083; MONDO:0013566) PMID:19405097 PMID:25754594
- LIG4 (DNA ligase 4): green, (biallelic; LIG4 syndrome, MIM# 606593) PMID:11779494 PMID:16088910
- XRCC2 (X-ray repair cross complementing 2): green, (biallelic; Fanconi anemia, complementation group U, MIM# 617247) PMID:27208205 PMID:22232082
- SPRTN (SprT-like N-terminal domain): green, (biallelic; Ruijs-Aalfs syndrome, MIM# 616200; MONDO:0014527) PMID:25261934
- XPA (XPA, DNA damage recognition and repair factor): green, (biallelic; Xeroderma pigmentosum, group A , MIM#278700; MONDO:0010210) PMID:2234061 PMID:1372102
- ERCC2 (ERCC excision repair 2, TFIIH core complex helicase subunit): green, (biallelic; Cerebrooculofacioskeletal syndrome 2, MIM# 610756; MONDO:0012553) PMID:7849702 PMID:9758621
- ERCC4 (ERCC excision repair 4, endonuclease catalytic subunit): green, (biallelic; Fanconi anemia, complementation group Q, MIM# 615272; MONDO:0014108) PMID:23623386 PMID:8797827
- PNKP (polynucleotide kinase 3'-phosphatase): green, (biallelic; Ataxia-oculomotor apraxia 4, MIM#	616267; Microcephaly, seizures, and developmental delay, MIM#	613402) PMID:20118933 PMID:25728773
- BLM (BLM RecQ like helicase): green, (biallelic; Bloom syndrome, MIM# 210900)
- ADAR (adenosine deaminase RNA specific): red, (monoallelic; Dyschromatosis symmetrica hereditaria, MIM# 127400)
- ATM (ATM serine/threonine kinase): green, (biallelic; Ataxia-telangiectasia, MIM# 208900)
- SMC6 (structural maintenance of chromosomes 6): amber, (biallelic; Neurodevelopmental disorder, MONDO:0700092, SMC6-related)
- NHEJ1 (non-homologous end joining factor 1): green, (biallelic; Severe combined immunodeficiency with microcephaly, growth retardation, and sensitivity to ionizing radiation, MIM# 611291; MONDO:0012650) PMID:16439204 PMID:16439205
- RAD51 (RAD51 recombinase): green, (monoallelic; Fanconi anaemia, complementation group R, MIM# 617244) PMID:26253028 PMID:26681308
- XRCC4 (X-ray repair cross complementing 4): green, (biallelic; Short stature, microcephaly, and endocrine dysfunction, MIM# 616541; MONDO:0014686) PMID:24389050 PMID:25728776
- RMI2 (RecQ mediated genome instability 2): amber, (biallelic; Bloom-like syndrome) PMID:27977684
- RAD51C (RAD51 paralog C): green, (biallelic; Fanconi anemia, complementation group O, MIM# 613390) PMID:20400963 PMID:29278735
- FANCF (FA complementation group F): green, (biallelic; Fanconi anaemia, complementation group F 603467; MONDO:0011325) PMID:10615118 PMID:31288759
- NBN (nibrin): green, (biallelic; Nijmegen breakage syndrome, MIM# 251260; MONDO:0009623) PMID:33488600 PMID:33082212
- POLH (DNA polymerase eta): green, (biallelic; Xeroderma pigmentosum, variant type, MIM# 278750; MONDO:0010214) PMID:10385124 PMID:10398605
- BRIP1 (BRCA1 interacting DNA helicase 1): green, (biallelic; Fanconi anemia, complementation group J, MIM# 609054)
- DNMT3B (DNA methyltransferase 3 beta): green, (biallelic; Immunodeficiency-centromeric instability-facial anomalies syndrome 1, MIM#	242860) PMID:10647011 PMID:23486536
- RNF168 (ring finger protein 168): green, (biallelic; RIDDLE syndrome MIM# 611943; Radiosensitivity) PMID:19203578 PMID:21394101
- ERCC1 (ERCC excision repair 1, endonuclease non-catalytic subunit): green, (biallelic; Cerebrooculofacioskeletal syndrome 4, MIM# 610758; MONDO:0012554) PMID:17273966 PMID:23623389

Parent terms: is a Dysmorphic and congenital abnormality syndromes
